resistance to chemicals: decreased (wortmannin)
Saccharomyces cerevisiae S288C, Saccharomyces Genome Database phenotype annotations

Parent terms: is a resistance to chemicals: decreased

Genes whose perturbation gives this phenotype (184):
- GRR1 (SCF ubiquitin ligase complex subunit GRR1): null, systematic mutation set, weak sensitivity PMID:14661025
- LDB16: null, systematic mutation set PMID:15883373
- POS5: null, systematic mutation set, weak sensitivity PMID:14661025
- CYB5: null, systematic mutation set PMID:15883373
- SSA1: null, systematic mutation set PMID:15883373
- SRB8: null, systematic mutation set PMID:15883373
- ARF1: null, homozygous diploid, competitive growth PMID:16738548
- SIW14: null, homozygous diploid, competitive growth PMID:16738548
- VPH2: null, systematic mutation set, moderate sensitivity PMID:14661025
- YBR284W: null, systematic mutation set PMID:15883373
- YPK1: null, systematic mutation set, strong sensitivity PMID:14661025; null, homozygous diploid, competitive growth PMID:16738548
- YDJ1 (type I HSP40 co-chaperone YDJ1): null, systematic mutation set, strong sensitivity PMID:14661025
- SLM1: null, systematic mutation set, moderate sensitivity PMID:14661025; null, homozygous diploid, competitive growth PMID:16738548
- BEM2: null, systematic mutation set PMID:15883373
- ARP6: null, systematic mutation set PMID:15883373
- CSE2: null, systematic mutation set PMID:15883373
- MEH1: null, systematic mutation set PMID:15883373; null, homozygous diploid, competitive growth PMID:16738548
- PKH1: null, homozygous diploid, competitive growth PMID:16738548
- OCA2: null, systematic mutation set, weak sensitivity PMID:14661025
- CDC50 (aminophospholipid translocase regulatory protein CDC50): null, systematic mutation set, strong sensitivity PMID:14661025
- WHI3: null, homozygous diploid, competitive growth PMID:16738548
- SIN3: null, systematic mutation set, weak sensitivity PMID:14661025
- SLM4: null, systematic mutation set PMID:15883373; null, homozygous diploid, competitive growth PMID:16738548
- SHM2: null, systematic mutation set PMID:15883373
- YOL050C: null, systematic mutation set, weak sensitivity PMID:14661025; null, homozygous diploid, competitive growth PMID:16738548
- NDE1: null, systematic mutation set, moderate sensitivity PMID:14661025; null, systematic mutation set PMID:15883373; null, homozygous diploid, competitive growth PMID:16738548
- OPI1: null, systematic mutation set, weak sensitivity PMID:14661025
- CHS5: null, systematic mutation set PMID:15883373
- ERG6: null, systematic mutation set, strong sensitivity PMID:14661025
- PRS3: null, systematic mutation set, strong sensitivity PMID:14661025; null, homozygous diploid, competitive growth PMID:16738548
- KCS1: null, systematic mutation set PMID:15883373
- ZUO1: null, systematic mutation set, strong sensitivity PMID:14661025
- GND1: null, systematic mutation set PMID:15883373
- GTR2: null, systematic mutation set, moderate sensitivity PMID:14661025; null, systematic mutation set PMID:15883373; null, homozygous diploid, competitive growth PMID:16738548
- ELO2: null, systematic mutation set, strong sensitivity PMID:14661025; null, systematic mutation set PMID:15883373
- OCA5: null, systematic mutation set, moderate sensitivity PMID:14661025
- ATP12: null, systematic mutation set PMID:15883373
- CDC40: null, systematic mutation set, strong sensitivity PMID:14661025; null, systematic mutation set PMID:15883373
- FUM1: null, systematic mutation set, weak sensitivity PMID:14661025
- PIN4: null, systematic mutation set PMID:15883373
- YOR139C: null, systematic mutation set, weak sensitivity PMID:14661025
- MAL31: null, systematic mutation set PMID:15883373
- EPS1: null, systematic mutation set PMID:15883373
- ERG2: null, systematic mutation set, strong sensitivity PMID:14661025
- LSM1: null, homozygous diploid, competitive growth PMID:16738548
- CST6: null, systematic mutation set PMID:15883373
- IRC14 (Dubious open reading frame; unlikely to encode a functional protein, based on available experimental and comparative sequence data; partially overlaps the verified gene YOR136W; null mutant displays increased levels of spontaneous Rad52 foci): null, systematic mutation set PMID:15883373
- SPT3: null, systematic mutation set PMID:15883373
- ISW1: null, systematic mutation set, moderate sensitivity PMID:14661025
- RAD6: null, systematic mutation set PMID:15883373
- SGO1: null, systematic mutation set, moderate sensitivity PMID:14661025
- PDR5: null, systematic mutation set, strong sensitivity PMID:14661025
- VMA3: null, systematic mutation set, moderate sensitivity PMID:14661025
- MED1: null, homozygous diploid, competitive growth PMID:16738548
- ATG17: null, systematic mutation set PMID:15883373
- SWF1: null, systematic mutation set, strong sensitivity PMID:14661025; null, systematic mutation set PMID:15883373
- GAL11: null, systematic mutation set, moderate sensitivity PMID:14661025
- YGR054W: null, homozygous diploid, competitive growth PMID:16738548
- VPH1 (H(+)-transporting V0 sector ATPase subunit a): null, systematic mutation set, moderate sensitivity PMID:14661025
- CCR4: null, systematic mutation set, strong sensitivity PMID:14661025
- SPC72: null, systematic mutation set, moderate sensitivity PMID:14661025
- HOM2: null, systematic mutation set PMID:15883373
- UME1: null, systematic mutation set PMID:15883373
- SPT8: null, systematic mutation set PMID:15883373
- RPE1: null, systematic mutation set, moderate sensitivity PMID:14661025
- RIM21: null, systematic mutation set PMID:15883373
- MUP1: null, systematic mutation set PMID:15883373
- IES6: null, systematic mutation set, weak sensitivity PMID:14661025
- PGD1: null, systematic mutation set PMID:15883373
- YPR050C: null, systematic mutation set PMID:15883373
- LCB3: null, systematic mutation set PMID:15883373
- HXT12: null, homozygous diploid, competitive growth PMID:16738548
- BUB1: null, systematic mutation set, strong sensitivity PMID:14661025
- TPA1: null, systematic mutation set, weak sensitivity PMID:14661025
- BUD32: null, systematic mutation set PMID:15883373
- SNF5: null, systematic mutation set, moderate sensitivity PMID:14661025
- URE2: null, systematic mutation set, weak sensitivity PMID:14661025; null, systematic mutation set PMID:15883373
- SHE4: null, systematic mutation set, strong sensitivity PMID:14661025
- UTR1: null, homozygous diploid, competitive growth PMID:16738548
- VPS16: null, systematic mutation set, strong sensitivity PMID:14661025
- ALD6: null, homozygous diploid, competitive growth PMID:16738548
- PTR2: null, homozygous diploid, competitive growth PMID:16738548
- KRE28: null, systematic mutation set, moderate sensitivity PMID:14661025
- RTG2: null, systematic mutation set PMID:15883373
- VMA16: null, systematic mutation set, moderate sensitivity PMID:14661025
- VPS51: null, systematic mutation set, moderate sensitivity PMID:14661025
- MOG1: null, systematic mutation set, strong sensitivity PMID:14661025
- YCL001W-A: null, systematic mutation set PMID:15883373
- SRB2: null, systematic mutation set, weak sensitivity PMID:14661025
- GIM5: null, systematic mutation set, moderate sensitivity PMID:14661025
- VMA5: null, systematic mutation set, weak sensitivity PMID:14661025
- TCO89: null, homozygous diploid, competitive growth PMID:16738548
- SIC1: null, systematic mutation set PMID:15883373
- VRP1: null, systematic mutation set PMID:15883373
- PMR1: null, systematic mutation set, moderate sensitivity PMID:14661025; null, systematic mutation set PMID:15883373
- ROX3: null, systematic mutation set, moderate sensitivity PMID:14661025
- REI1 (Rei1p): null, systematic mutation set, weak sensitivity PMID:14661025
- SSN3: null, systematic mutation set PMID:15883373
- TUP1: null, systematic mutation set PMID:15883373
- GIM4: null, systematic mutation set, strong sensitivity PMID:14661025; null, homozygous diploid, competitive growth PMID:16738548
- SRO7: null, systematic mutation set, weak sensitivity PMID:14661025
- YKE2: null, homozygous diploid, competitive growth PMID:16738548
- GET2: null, systematic mutation set PMID:15883373
- DPB3: null, systematic mutation set PMID:15883373
- NAS2: null, systematic mutation set PMID:15883373
- MON2: null, systematic mutation set PMID:15883373
- RTF1: null, systematic mutation set PMID:15883373
- YML094C-A: null, systematic mutation set, strong sensitivity PMID:14661025; null, homozygous diploid, competitive growth PMID:16738548
- YMR057C: null, homozygous diploid, competitive growth PMID:16738548
- CTK1: null, systematic mutation set PMID:15883373
- YGL072C: null, homozygous diploid, competitive growth PMID:16738548
- LSM6: null, systematic mutation set, strong sensitivity PMID:14661025
- ODC2: null, systematic mutation set PMID:15883373
- HUR1: null, systematic mutation set, moderate sensitivity PMID:14661025; null, systematic mutation set PMID:15883373
- TRK1 (Trk1p): null, systematic mutation set PMID:15883373
- UBP3: null, systematic mutation set, moderate sensitivity PMID:14661025; null, systematic mutation set PMID:15883373
- RCY1: null, systematic mutation set, weak sensitivity PMID:14661025
- VMA8: null, systematic mutation set, moderate sensitivity PMID:14661025
- YGL024W: null, systematic mutation set, strong sensitivity PMID:14661025
- ATG15: null, systematic mutation set PMID:15883373
- CKA2: null, homozygous diploid, competitive growth PMID:16738548
- IDH2: null, systematic mutation set PMID:15883373
- SAC3 (Sac3p): null, systematic mutation set, strong sensitivity PMID:14661025
- VMA4: null, systematic mutation set, moderate sensitivity PMID:14661025
- SHM1: null, systematic mutation set, weak sensitivity PMID:14661025
- DEP1: null, systematic mutation set PMID:15883373
- SND3: null, systematic mutation set, moderate sensitivity PMID:14661025
- RPL6A (60S ribosomal protein eL6 RPL6A): null, systematic mutation set PMID:15883373
- PEF1: null, systematic mutation set PMID:15883373
- SEM1: null, homozygous diploid, competitive growth PMID:16738548
- CDC26: null, systematic mutation set, moderate sensitivity PMID:14661025
- RTG3 (Rtg3p): null, systematic mutation set PMID:15883373
- ISR1: null, homozygous diploid, competitive growth PMID:16738548
- KTI12: null, systematic mutation set PMID:15883373
- BRE1: null, systematic mutation set PMID:15883373
- ACB1: null, homozygous diploid, competitive growth PMID:16738548
- YKL118W: null, systematic mutation set, moderate sensitivity PMID:14661025
- YDR048C: null, systematic mutation set PMID:15883373
- LEA1: null, systematic mutation set, moderate sensitivity PMID:14661025
- AIM11: null, systematic mutation set, weak sensitivity PMID:14661025
- BRR1: null, systematic mutation set, moderate sensitivity PMID:14661025
- APQ12: null, systematic mutation set PMID:15883373
- ERG4: null, systematic mutation set, strong sensitivity PMID:14661025; null, systematic mutation set PMID:15883373; null, homozygous diploid, competitive growth PMID:16738548
- ELP6: null, systematic mutation set PMID:15883373
- SPT20: null, systematic mutation set, strong sensitivity PMID:14661025; null, systematic mutation set PMID:15883373
- GTR1 (Rag GTPase GTR1): null, systematic mutation set, moderate sensitivity PMID:14661025; null, systematic mutation set PMID:15883373; null, homozygous diploid, competitive growth PMID:16738548
- NUP188: null, systematic mutation set PMID:15883373
- PHO23: null, systematic mutation set PMID:15883373
- VMA11: null, systematic mutation set, moderate sensitivity PMID:14661025
- YPL062W: null, homozygous diploid, competitive growth PMID:16738548
- BUD25: null, systematic mutation set, strong sensitivity PMID:14661025
- PTH1: null, systematic mutation set, weak sensitivity PMID:14661025
- ADA2: null, systematic mutation set, weak sensitivity PMID:14661025; null, systematic mutation set PMID:15883373
- RXT2: null, heterozygous diploid, systematic mutation set PMID:15883373
- SSZ1: null, systematic mutation set, strong sensitivity PMID:14661025; null, systematic mutation set PMID:15883373
- DBF2: null, systematic mutation set PMID:15883373
- VMA10: null, systematic mutation set, moderate sensitivity PMID:14661025
- MAP1: null, systematic mutation set PMID:15883373
- OCA6: null, systematic mutation set, moderate sensitivity PMID:14661025
- SLG1: null, systematic mutation set, moderate sensitivity PMID:14661025
- OCA1: null, systematic mutation set PMID:15883373
- VPS65: null, systematic mutation set PMID:15883373
- YGL081W: null, systematic mutation set PMID:15883373
- RIM20: null, systematic mutation set PMID:15883373
- NGG1: null, systematic mutation set, weak sensitivity PMID:14661025; null, systematic mutation set PMID:15883373
- STP22: null, systematic mutation set, weak sensitivity PMID:14661025
- CSF1: null, homozygous diploid, competitive growth PMID:16738548
- HOM6: null, systematic mutation set PMID:15883373
- IXR1: null, systematic mutation set PMID:15883373
- LEM3: null, systematic mutation set, moderate sensitivity PMID:14661025; null, systematic mutation set PMID:15883373
- TLG2: null, systematic mutation set, weak sensitivity PMID:14661025
- UME6 (DNA-binding transcriptional regulator UME6): null, systematic mutation set PMID:15883373
- VAM6: null, systematic mutation set, moderate sensitivity PMID:14661025
- PAC10: null, systematic mutation set PMID:15883373; null, homozygous diploid, competitive growth PMID:16738548
- IBA57: null, systematic mutation set PMID:15883373
- VAM3 (SNAP receptor VAM3): null, homozygous diploid, competitive growth PMID:16738548
- ERG3: null, systematic mutation set, strong sensitivity PMID:14661025; null, homozygous diploid, competitive growth PMID:16738548
- VPS41: null, systematic mutation set, weak sensitivity PMID:14661025
- VPS52: null, systematic mutation set, moderate sensitivity PMID:14661025
- RAD18: null, systematic mutation set, weak sensitivity PMID:14661025
- REF2: null, systematic mutation set, strong sensitivity PMID:14661025; null, systematic mutation set PMID:15883373
- UBP14: null, systematic mutation set PMID:15883373
- SPT7: null, systematic mutation set PMID:15883373
- YNL296W: null, systematic mutation set, weak sensitivity PMID:14661025
